Disease: autosomal recessive nonsyndromic deafness 3
Species: Rattus norvegicus
Database: Rat Genome Database disease ontology annotations
Description: An autosomal recessive nonsyndromic deafness that is characterized by prelingual onset with severe to profound, stable hearing loss and has material basis in mutation in the MYO15A gene on chromosome 17p11.
Identifier: DOID:0110488
Synonyms: autosomal recessive deafness 3; autosomal recessive deafness 3, neurosensory nonsyndromic recessive deafness 3; autosomal recessive nonsyndromic hearing loss 3; DFNB3; neurosensory nonsyndromic recessive deafness 3; NRSD3
Parent terms: is a autosomal recessive nonsyndromic deafness
Evidence codes: ISO sequence orthology; ISS sequence or structural similarity

Genes annotated directly (4):
- Coasy (Coenzyme A synthase): ISO from ClinVar PMID:28492532
- Kifbp (kinesin family binding protein): ISO from ClinVar PMID:25741868
- Myo15a (myosin XVA): ISO from OMIM; ISO from ClinVar PMID:11735029; ISO from CTD PMID:33372036; 1 more
- Otof (otoferlin): ISO from ClinVar PMID:25741868
